Organism: Homo sapiens
Source: Harmonizome dataset GeneSigDB Published Gene Signatures
Set type: PubMedID
Association: gene-PubMedID associations by PubMedID of publication reporting gene signature
Measurement: association by data aggregation

Genes (80):
TRAF3IP2, MYO10, DMKN, PLSCR1, WDR44, MRPL58, SIPA1, GNS, DPP3, MAP10, PM20D1, RAB11FIP2, NRN1, KRTAP4-2, FSCB, UBE2K, TBX3, BTBD9, IQCF3, KIAA1549, COL6A3, PPP4R1L, CDH8, FBXO38, KRT9,
PPA2, AK5, CDKN2A, ZNF552, LYSMD3, MIDEAS, SRGAP1, NAP1L5, NEDD4, SNX8, ANXA13, S100A14, PIGR, GFRA1, LAD1, SCGB3A2, PLA2G2A, UNC79, PEX13, SNAP47, PWWP2B, PHF19, KLKB1, STRIP1, PDE12,
ANKRD46, LEPR, TNS1, TASOR2, SRP54, ENOSF1, SAMSN1, PCYT1A, CTF1, CYP21A2, GSTM3, KLHDC8A, SERPINF1, MGLL, HTN3, SERBP1, ARPP19, DOLK, SLC6A16, IL3RA, TRIM54, DIS3L, ZNHIT6, DSE, HSD11B1,
DOCK2, TTK, CES5A, CAMK2B, SDC4

Gene set: 19723343-SuppTable2
Study: PMID:19723343
Link: http://genesigdb.org/genesigdb/signaturedetail.jsp?signatureId=19723343-SuppTable2
